microRNA set: glycosaminoglycan metabolic process (GO:0030203)
Species: Mus musculus
Database: miEAA, GO Annotations indirect mature

microRNAs (3):
- mmu-miR-301b-3p
- mmu-miR-340-5p
- mmu-miR-7b-5p
